Gene list: PMC3499061 F2
Species: Homo sapiens
Database: Enrichr library PFOCR Pathways 2023
Study: PMC3499061
Set type: genes read from a pathway figure of a published paper
Resource: https://pfocr.wikipathways.org/

Genes (12):
FAS, CIITA, TAPBP, EGFR, FAT1, CD47, BID, CANX, CD4, CTSS, FADD, CAD
